Relations of Homo sapiens STOML3 in curated interaction databases, through Pathway Commons

STOML3 interacts with ADAM33 (BioGRID) [PMID 32296183]; ADCY3 (HPRD) [PMID 12122055]; APP (BioGRID) [PMID 21832049]; CAV1 (HPRD) [PMID 12122055]; CLDN19 (IntAct/BioGRID) [PMID 32296183]; JAGN1 (IntAct/BioGRID) [PMID 32296183]; SEC22A (IntAct/BioGRID) [PMID 32296183]; UPK2 (IntAct/BioGRID) [PMID 32296183]; ZDHHC24 (IntAct/BioGRID) [PMID 32296183].